# Hematopoietic cells, Ovary

Organism: Homo sapiens
Source: singleCellBase
Tissue: Ovary

Markers, PMID 32783948 (2):
- CD53 (CD53 molecule)
- PTPRC (protein tyrosine phosphatase receptor type C)

Papers: Comparison of Human Antral Follicles of Xenograft versus Ovarian Origin Reveals Disparate Molecular Signatures
